Chromosome 19
Homo sapiens, miEAA, miRBase Chromosomes mature

microRNAs (226):
hsa-let-7e-3p, hsa-let-7e-5p, hsa-miR-10394-3p, hsa-miR-10394-5p, hsa-miR-10395-3p, hsa-miR-10395-5p, hsa-miR-1181, hsa-miR-1199-3p, hsa-miR-1199-5p, hsa-miR-1227-3p, hsa-miR-1227-5p, hsa-miR-1238-3p, hsa-miR-1238-5p, hsa-miR-125a-3p, hsa-miR-125a-5p, hsa-miR-1270, hsa-miR-1283, hsa-miR-1302, hsa-miR-1323, hsa-miR-1470, hsa-miR-150-3p, hsa-miR-150-5p, hsa-miR-181c-3p, hsa-miR-181c-5p, hsa-miR-181d-3p,
hsa-miR-181d-5p, hsa-miR-1909-3p, hsa-miR-1909-5p, hsa-miR-199a-3p, hsa-miR-199a-5p, hsa-miR-23a-3p, hsa-miR-23a-5p, hsa-miR-24-2-5p, hsa-miR-24-3p, hsa-miR-27a-3p, hsa-miR-27a-5p, hsa-miR-3187-3p, hsa-miR-3187-5p, hsa-miR-3188, hsa-miR-3189-3p, hsa-miR-3189-5p, hsa-miR-3190-3p, hsa-miR-3190-5p, hsa-miR-3191-3p, hsa-miR-3191-5p, hsa-miR-320e, hsa-miR-330-3p, hsa-miR-330-5p, hsa-miR-371a-3p, hsa-miR-371a-5p,
hsa-miR-371b-3p, hsa-miR-371b-5p, hsa-miR-372-3p, hsa-miR-372-5p, hsa-miR-373-3p, hsa-miR-373-5p, hsa-miR-3940-3p, hsa-miR-3940-5p, hsa-miR-4321, hsa-miR-4322, hsa-miR-4323, hsa-miR-4324, hsa-miR-4530, hsa-miR-4531, hsa-miR-4745-3p, hsa-miR-4745-5p, hsa-miR-4746-3p, hsa-miR-4746-5p, hsa-miR-4747-3p, hsa-miR-4747-5p, hsa-miR-4748, hsa-miR-4749-3p, hsa-miR-4749-5p, hsa-miR-4750-3p, hsa-miR-4750-5p,
hsa-miR-4751, hsa-miR-4752, hsa-miR-4754, hsa-miR-498-3p, hsa-miR-498-5p, hsa-miR-4999-3p, hsa-miR-4999-5p, hsa-miR-5088-3p, hsa-miR-5088-5p, hsa-miR-512-3p, hsa-miR-512-5p, hsa-miR-515-3p, hsa-miR-515-5p, hsa-miR-516a-3p, hsa-miR-516a-5p, hsa-miR-516b-3p, hsa-miR-516b-5p, hsa-miR-517-5p, hsa-miR-517a-3p, hsa-miR-517b-3p, hsa-miR-517c-3p, hsa-miR-518a-3p, hsa-miR-518a-5p, hsa-miR-518b, hsa-miR-518c-3p,
hsa-miR-518c-5p, hsa-miR-518d-3p, hsa-miR-518d-5p, hsa-miR-518e-3p, hsa-miR-518e-5p, hsa-miR-518f-3p, hsa-miR-518f-5p, hsa-miR-5196-3p, hsa-miR-5196-5p, hsa-miR-519a-2-5p, hsa-miR-519a-3p, hsa-miR-519a-5p, hsa-miR-519b-3p, hsa-miR-519b-5p, hsa-miR-519c-3p, hsa-miR-519c-5p, hsa-miR-519d-3p, hsa-miR-519d-5p, hsa-miR-519e-3p, hsa-miR-519e-5p, hsa-miR-520a-3p, hsa-miR-520a-5p, hsa-miR-520b-3p, hsa-miR-520b-5p, hsa-miR-520c-3p,
hsa-miR-520c-5p, hsa-miR-520d-3p, hsa-miR-520d-5p, hsa-miR-520e-3p, hsa-miR-520e-5p, hsa-miR-520f-3p, hsa-miR-520f-5p, hsa-miR-520g-3p, hsa-miR-520g-5p, hsa-miR-520h, hsa-miR-521, hsa-miR-522-3p, hsa-miR-522-5p, hsa-miR-523-3p, hsa-miR-523-5p, hsa-miR-524-3p, hsa-miR-524-5p, hsa-miR-525-3p, hsa-miR-525-5p, hsa-miR-526a-3p, hsa-miR-526a-5p, hsa-miR-526b-3p, hsa-miR-526b-5p, hsa-miR-527, hsa-miR-5589-3p,
hsa-miR-5589-5p, hsa-miR-5684, hsa-miR-5695, hsa-miR-6088, hsa-miR-637, hsa-miR-638, hsa-miR-639, hsa-miR-640, hsa-miR-641, hsa-miR-642a-3p, hsa-miR-642a-5p, hsa-miR-642b-3p, hsa-miR-642b-5p, hsa-miR-643, hsa-miR-6515-3p, hsa-miR-6515-5p, hsa-miR-6719-3p, hsa-miR-6789-3p, hsa-miR-6789-5p, hsa-miR-6790-3p, hsa-miR-6790-5p, hsa-miR-6791-3p, hsa-miR-6791-5p, hsa-miR-6792-3p, hsa-miR-6792-5p,
hsa-miR-6793-3p, hsa-miR-6793-5p, hsa-miR-6794-3p, hsa-miR-6794-5p, hsa-miR-6795-3p, hsa-miR-6795-5p, hsa-miR-6796-3p, hsa-miR-6796-5p, hsa-miR-6797-3p, hsa-miR-6797-5p, hsa-miR-6798-3p, hsa-miR-6798-5p, hsa-miR-6799-3p, hsa-miR-6799-5p, hsa-miR-6800-3p, hsa-miR-6800-5p, hsa-miR-6801-3p, hsa-miR-6801-5p, hsa-miR-6802-3p, hsa-miR-6802-5p, hsa-miR-6803-3p, hsa-miR-6803-5p, hsa-miR-6804-3p, hsa-miR-6804-5p, hsa-miR-6805-3p,
hsa-miR-6805-5p, hsa-miR-6806-3p, hsa-miR-6806-5p, hsa-miR-6807-3p, hsa-miR-6807-5p, hsa-miR-6885-3p, hsa-miR-6885-5p, hsa-miR-6886-3p, hsa-miR-6886-5p, hsa-miR-6887-3p, hsa-miR-6887-5p, hsa-miR-7-5p, hsa-miR-7108-3p, hsa-miR-7108-5p, hsa-miR-769-3p, hsa-miR-769-5p, hsa-miR-7850-5p, hsa-miR-7974, hsa-miR-7975, hsa-miR-8061, hsa-miR-8074, hsa-miR-8077, hsa-miR-8085, hsa-miR-935, hsa-miR-99b-3p,
hsa-miR-99b-5p
